Organism: Homo sapiens
Source: Enrichr library ARCHS4 TFs Coexp
Set type: genes whose expression correlates most with the named gene across public RNA-seq samples
Resource: http://amp.pharm.mssm.edu/archs4

Genes (299):
AAGAB, AASDHPPT, ABITRAM, AC087350.1, ACTR3, AGTPBP1, AHCTF1, AP1AR, AP1G1, AP3B1, API5, APPBP2, ARHGAP19, ARL15, ARMC1, ARMCX3, ASNSD1, ATAD1, ATAD2B, ATP11B, ATXN10, AZIN1, BAG5, BBS10, BCLAF1,
BNIP2, BTAF1, BTF3L4, BZW1, C5orf22, CAND1, CANX, CAPRIN1, CBLL1, CBX5, CCDC117, CCNB1IP1P1, CCNJ, CCT2, CCT8, CDK1, CDK17, CEBPG, CHD1, CNBP, CNOT1, CNOT7, CPSF6, CREBZF, CRKL,
CSDE1, CSTF3, CTB-20D2.1, CTC-338M12.13, CTDSPL2, CTNNB1, CTSO, CUL4B, CYP4F32P, DCLRE1B, DCTN4, DDX3P1, DDX3X, DDX5, DENND11, DHX15, DHX9, DMRTA1, DOCK11, DPY19L4, DYRK1A, EEF1A1P32, EID1, EIF4B, EIF4G2,
ELMOD2, ELOVL2, ENOX1, ERCC6L2, ERI2, ETAA1, FAM13B, FAM199X, FARSB, FBXO21, FRS2, FUBP1, G3BP2, GDI2, GNA13, GNAI3, GNB4, GOPC, GPBP1, GPR50, GRPEL2, GTF2H1, GTF2I, HAUS6, HDAC2,
HEATR1, HMGN1, HNRNPA1, HNRNPC, HNRNPH2, HNRNPK, HNRNPR, HNRNPU, HP1BP3, HS2ST1, IBTK, IFNAR1, IMPACT, IPO8, IQCB1, KIF11, KIF5B, KLHL15, KLHL9, LANCL1, LEMD3, LHX8, LRPPRC, LSM12P1, LSM14A,
LYPLA1, MACIR, MAP3K1, MAP3K7, MAPK6, MARCHF5, MBIP, MCM4, MED13, MFAP3, MIER3, MMGT1, MOB3B, MSH6, MTNAP1, MTRNR2L12, MTRNR2L8, MTX3, N4BP2, NAA50, NEDD1, NEMP1, NHLRC2, NKX2-1, NONO,
NRAS, NUDT21, NUFIP2, NUP133, NUP153, NUP188, NUP205, OGT, OPA1, OSBPL8, PAIP1, PAIP2, PAPOLA, PBRM1, PDPN, PDS5A, PI4K2B, PIGK, PIK3R3, PIKFYVE, PKDREJ, PKN2, PLEKHF2, PNMA1, POLR2M,
PPAT, PPIP5K2, PPM1D, PPP1R15B, PPP2CA, PPP4R3A, PPP4R3B, PRKAR1A, PRKDC, PROSER1, PRPF8, PTGES3, PYURF, RAB6A, RAB8B, RB1, RBM12, RBMX, RDH14, RFK, RFX5, RGPD2, RLIM, RNF138, RNF38,
RO60, RP11-181D18.4, RP11-22B10.3, RP11-235D19.4, RP11-447L10.1, RP11-573D15.1, RP11-598P20.3, RPL4, RRN3, RTCA, RUMY4, SBNO1, SCAF11, SCYL2, SDE2, SEMA6D, SENP1, SEPTIN2, SEPTIN7, SERBP1, SF3B1, SFTA3, SH3BGRL, SLC38A1, SLC4A7,
SLC71A1, SMARCA5, SMARCAD1, SMC1A, SMC4, SMG8, SMN2, SNX4, SNX6, SP3, SPAST, SRP9, SRPK1, SRSF1, SRSF10, STT3B, SUZ12, TAF2, TASOR, TASOR2, TCEA1, TET3, TFEC, TIA1, TMED5,
TMEM123, TMPO, TMX1, TNPO1, TOPBP1, TRAPPC11, UBA2, UBE2D3, UBQLN1, UBXN7, UHMK1, URB2, USP1, USP10, USP47, VBP1, VPS35, WASF1, WDCP, WDR33, WSB1, XPOT, YTHDC2, YWHAQ, YWHAZ,
ZBTB39, ZFAND6, ZFP1, ZFP91, ZFR, ZKSCAN8, ZMYM4, ZNF107, ZNF112, ZNF12, ZNF138, ZNF146, ZNF207, ZNF217, ZNF24, ZNF280C, ZNF549, ZNF625-ZNF20, ZNF654, ZNF770, ZNF800, ZNF821, ZNF845, ZUP1

Gene set: ZBTB33 human tf ARCHS4 coexpression
